Organism: Homo sapiens
Source: ChEA3 tissue library, pancreas
Content: genes co-expressed with the factor in samples of this tissue

Co-expressed genes (299):
SUSD6, RNF19B, MAPKAPK2, CD93, JAK1, IL1R1, MEDAG, PITPNC1, SNX9, EDNRB, NFIL3, KDR, ALKAL2, PALM2AKAP2, CTDSP2, RHOQ, EGLN1, PRRX1, MYO1D, RPS28P7, PCDH12, ACVR1, ADORA2BP1, SNRK, ATXN1L,
KLF13, ADGRL4, CCDC47, ESM1, PLPP3, GPR4, PHC2, BMI1, BCL2L2, GLIS3, ABHD2, ZFAND5, FYCO1, TATDN2, OLFM1, CDC50B, BEND7, PPP2CB, EEIG1, CD59, KLF11, SNX18, CERK, C7, TPRG1L,
SAP30L, CREG1, PECAM1, PDGFRB, FNIP2, DPT, C2CD4A, SRXN1, DYNLL2, PDE4B, CYB561D1, GNA13, ARL8B, LHFPL2, BCL2L11, MSC, NR3C1, UBE2J1, ILRUN, STAT3, MRFAP1, MRGPRE, SH3GLB1, MFSD6, SOCS5,
KLF10, ZNF853, GNG12, WASL, IL6ST, MYO5B, TGOLN2, TSHZ1, IL11, RASSF5, SEC63, IFNGR1, GOLPH3, FOXO1, ZMIZ1, LIMS4, LRIG1, PAPSS2, NUS1, SPRYD3, INHBA, VGF, PTPRM, DIP2C, JAZF1,
ETS1, COL15A1, FGFR1, PLVAP, IFNAR1, USP7, ZBTB4, TFPI2, CALCRL, HIPK1, STC1, GEM, GCLC, NFE2L2, BSPRY, LAMC3, FGF2, GNAS, MACO1, SETD7, IL33, CTRB2, ARFGAP3, SHISAL1, ZMYND11,
RAB14, PGRMC2, IDS, ARHGAP44, PRDM4, PTGS2, PDCD6IP, SPSB1, ENPEP, UBAP1, SRPRA, SLC39A14, INS, KCNK3, SLC6A6, SLC9B2, VSTM4, C11orf96, TMEM167B, SH2B3, SLC10A6, MTMR3, ZNF664, RTL6, ADGRF5,
EDNRA, CTSL, LIF, TAB2, RAPH1, NCKAP1, UBL3, FAM107B, S1PR1, ANXA5, RAB11FIP5, HEYL, EDEM1, CLDN12, AFF1, IL6, KLHL2, GFPT2, CSDE1, SIX2, ADGRG1, NR3C2, BMX, NCOA5, OSBP,
SZRD1, NKX6-1, HSD11B1, CCL7, MSN, PEX5, GABARAPL1, TP53INP2, SLC7A1, SMPD1, CHMP4B, CHSY1, FLT1, BRPF3, DAP, SCAMP5, RRAGA, NR1D2, TEX261, SSH1, RXFP3, KIAA0408, MEF2A, XBP1, KCNK9,
HECA, ATP6V1B2, DNAJA4, NAMPT, ATF4, RAPGEF1, SLC6A17, TMEM127, LMO2, YPEL2, TRAM1, GNB1, IER3, MYO1B, SERPINB1, SMAD7, PGBD5, TXNDC11, SLC23A2, PPTC7, SYT11, ZNF317, GPRIN1, GPR27, RNF103,
EPB41L4B, RNF6, CACNG5, C6orf89, BDKRB2, BICRAL, SCARB2, SLC7A11, PRR18, STK24, CSGALNACT2, RAB27A, TCAF2P1, MAP2K1, FHIP2A, PITPNA, KCNH2, CCNY, CTRB1, PTPRN, RRAGC, CORO2B, EPC2, RAB39B, KLF9,
XPR1, FOXJ3, UNC5B, FOXJ2, BCL6, TADA2B, CREBL2, RYBP, MYZAP, MEF2D, SHISA6, ZC3H7A, XYLT1, VOPP1, ACBD3, KLHDC10, PLA2G1B, AFTPH, API5, CMTM4, AC087350.1, TIMP1, RAB5A, RAI2, ZCCHC14,
VAT1L, SYT7, PDPK1, CELA3A, AMIGO1, ITGA2, PCDHGA2, MAP7, PNMA1, CTD-3162L10.5, SLC34A2, ARHGEF37, TEF, CDK5R2, TC2N, CRTC3, RNF10, TPBGL, ADCYAP1, HGF, MAP6, TNKS2, SYN1, PDZD8

Transcription factor: EPAS1 (endothelial PAS domain protein 1)
